Organism: Sus scrofa
Source: miEAA, miRBase Seed family mature

microRNAs (2):
- ssc-miR-194b-5p
- ssc-miR-194a-5p

microRNA set: GUAACAG
